Drugs and their targets in the Therapeutic Target Database (DSigDB)
Organism: Homo sapiens
Each line gives the genes, then the name.

inhibitor of PDE4B, PDE4A, PDE4D -> CHEMBL111925
inhibitor of PDE4D; drug s of PDE4D -> Cholinophyllin
inhibitor of PDE4D -> zardaverine
inhibitor of PDE5A, PDE4D; drug s of PDE5A -> papaverine
inhibitor of PDE5A -> Lorneic acid A
inhibitor of PDE5A -> UK-343664
inhibitor of PDE5A -> CHEMBL66732
inhibitor of PDE5A -> IBG
inhibitor of PDE5A -> 3,7-Bis(2-hydroxyethyl)icaritin
inhibitor of PDE5A -> UK-371800
inhibitor of PDE5A -> CHEMBL42713
inhibitor of PDE5A -> 8-prenylquercetin
drug s of PDE5A -> UNII-2S27T3DSZ3
inhibitor of PDE5A -> 8-Prenylapigenin
inhibitor of PDE5A -> CHEMBL504656
inhibitor of PDE5A -> trequinsin
inhibitor of PDE5A -> Icariin
drug s of PDE5A -> Avanafil
inhibitor of PDE5A; drug s of PDE5A -> GISADENAFIL BESYLATE
inhibitor of PDE5A -> Icaritin
inhibitor of PDE5A; drug s of PDE5A -> Tadalafil
inhibitor of PDE5A -> CHEMBL28676
inhibitor of PDE5A; drug s of PDE5A -> Udenafil
inhibitor of PDE5A -> CARTAZOLATE
drug s of PDE5A -> Vardenafil
inhibitor of PDE5A -> Icariside II
inhibitor of PDF -> BB-3497
inhibitor of PDF -> actinonin
inhibitor of PDF -> SB-543668
inhibitor of PDF -> VRC3375
inhibitor of PDF -> N-(2-Acetamido)iminodiacetic acid
inhibitor of PDF -> N-alkyl urea hydroxamic acids
inhibitor of PDF -> N-hydroxy-N-[3-(6-methylpyridin-2-yl)propyl]formamide
inhibitor of PDF -> [HYDROXY(3-PHENYLPROPYL)AMINO]METHANOL
inhibitor of PDF, HMGCS2, GSR -> L-Cysteinesulfinic acid
inhibitor of PDGFRA -> CHEMBL419248
inhibitor of PDGFRA -> CHEMBL305056
multitarget of PDGFRA; inhibitor of PDGFRA; drug s of PDGFRA -> TAK-593
inhibitor of PDGFRA, PDGFRB -> CHEMBL314811
inhibitor of PDGFRA, PDGFRB -> CHEMBL63356
